GO term: sensory perception of pain
Species: Sus scrofa
Database: Gene Ontology annotations
Description: The series of events required for an organism to receive a painful stimulus, convert it to a molecular signal, and recognize and characterize the signal. A painful stimulus is any physical or chemical event that has the potential to cause tissue damage (actual or perceived) and activates the nociceptive system.
Identifier: GO:0019233
Parent terms: is a sensory perception
Child terms with annotated genes: detection of temperature stimulus involved in sensory perception of pain (5); detection of mechanical stimulus involved in sensory perception of pain (3); detection of chemical stimulus involved in sensory perception of pain (1)
Aspect: biological process
Evidence codes: IBA biological aspect of ancestor; IEA electronic annotation; ISS sequence or structural similarity

Genes annotated directly (5):
- CCL2 (chemokine (C-C motif) ligand 2): involved in, ISS
- OPRK1 (opioid receptor kappa 1): involved in, IBA; IEA
- OPRL1 (opioid related nociceptin receptor 1): involved in, IBA; IEA; ISS
- OPRM1 (opioid receptor mu 1): involved in, ISS; IBA
- SCN11A (sodium voltage-gated channel alpha subunit 11): involved in, IBA; IEA

Genes annotated directly: involved in, IBA (11):
- ARRB2 (arrestin beta 2)
- PDYN (prodynorphin)
- PENK (proenkephalin)
- PNOC (prepronociceptin)
- SCN10A (sodium voltage-gated channel alpha subunit 10)
- SCN2A (sodium voltage-gated channel alpha subunit 2)
- SCN3A (sodium voltage-gated channel alpha subunit 3)
- SCN4A (sodium voltage-gated channel alpha subunit 4)
- SCN5A (sodium voltage-gated channel alpha subunit 5)
- SCN8A (sodium voltage-gated channel alpha subunit 8)
- SCN9A (sodium voltage-gated channel alpha subunit 9)

Genes annotated directly: involved in, IEA (9):
SLC45A4, GRM1, NIPSNAP1, PRDM12, TRPA1, P2RX7, MAPK3, KCND2, RETREG1

Further genes annotated to more specific terms (5):
- EPHB1 (EPH receptor B1)
- KCNA1 (potassium voltage-gated channel subfamily A member 1)
- MMP24 (matrix metallopeptidase 24)
- TMEM120A (transmembrane protein 120A)
- TRPV1 (transient receptor potential cation channel subfamily V member 1)
